histone H3K18 acetyltransferase activity
Candida tropicalis MYA-3404, Gene Ontology annotations

Catalysis of the reaction: acetyl-CoA + histone H3 L-lysine (position 18) = CoA + histone H3 N6-acetyl-L-lysine (position 18).

Identifier: GO:0043993
Synonyms: histone acetylase activity (H3-K18 specific); histone acetyltransferase activity (H3-K18 specific); histone H3-K18 acetyltransferase activity; histone lysine N-acetyltransferase activity (H3-K18 specific)
Parent terms: is a histone H3 acetyltransferase activity
Aspect: molecular function
Evidence codes: IEA electronic annotation

Genes annotated directly (1):
- GCN5 (histone acetyltransferase): enables, IEA
